Disease: congenital nonspherocytic hemolytic anemia 2
Species: Homo sapiens
Database: Rat Genome Database disease ontology annotations
Description: A congenital nonspherocytic hemolytic anemia that has material basis in homozygous or compound heterozygous mutation in the PKLR gene on chromosome 1q22.
Identifier: DOID:0111077
Synonyms: CNSHA2; hemolytic anemia due to red cell pyruvate kinase deficiency; PK deficiency; pyruvate kinase deficiency; pyruvate kinase deficiency of erythrocyte; pyruvate kinase deficiency of red cells
Parent terms: is a autosomal recessive disease; is a congenital nonspherocytic hemolytic anemia; is a Pyruvate Metabolism, Inborn Errors
Evidence codes: EXP inferred from experiment; IAGP association of genotype and phenotype; IMP mutant phenotype; ISO sequence orthology; ISS sequence or structural similarity

Genes annotated directly (2):
- NTRK1 (neurotrophic receptor tyrosine kinase 1): IAGP from ClinVar PMID:25741868
- PKLR (pyruvate kinase L/R): EXP from CTD; IAGP from ClinVar; IAGP from OMIM; 19 more
